type 3 galanin receptor binding
Homo sapiens, Gene Ontology annotations

Binding to a type 3 galanin receptor.

Identifier: GO:0031766
Parent terms: is a galanin receptor binding
Aspect: molecular function
Evidence codes: IDA direct assay

Genes annotated directly (2):
- GAL (galanin and GMAP prepropeptide): enables, IDA PMID:24517231
- SPX (spexin hormone): enables, IDA PMID:24517231
